VPS41 (Saccharomyces cerevisiae): relations recorded in curated interaction databases

VPS41 interacts with ARF3 (BioGRID) [PMID 18809726]; CCR4 (BioGRID) [PMID 29158339]; KXD1 (BioGRID) [PMID 25971802]; NSL1 (BioGRID) [PMID 18809726]; VPS16 (IntAct/BioGRID) [PMID 10944212, 11805826, 16429126, 17488625, 19193765, 20604902 and 4 more]; VPS8 (IntAct) [PMID 16429126]; YKT6 (BioGRID) [PMID 10725336, 21613544, 25564619].
VPS41 is in a complex with VPS16 (IntAct) [PMID 14681455, 19272020, 20521906].